Organism: Rattus norvegicus
Source: Rat Genome Database disease ontology annotations
Further genes annotated only to more specific terms: 8281
Evidence codes: ISO sequence orthology

Genes annotated directly (21):
- Robo4 (roundabout guidance receptor 4): treatment, ISO PMID:32626543
- Cd34 (CD34 molecule): treatment, ISO PMID:32626543
- Mycbp2 (MYC binding protein 2): treatment, ISO PMID:36582246
- Birc3 (baculoviral IAP repeat-containing 3): disease progression, ISO PMID:31964418
- Mir181b1 (microRNA 181b-1): ISO PMID:16728577
- Birc7 (baculoviral IAP repeat-containing 7): disease progression, ISO PMID:31964418
- Flt4 (Fms related receptor tyrosine kinase 4): treatment, ISO PMID:32626543
- Flt1 (Fms related receptor tyrosine kinase 1): treatment, ISO PMID:32626543
- Cd93 (CD93 molecule): treatment, ISO PMID:32626543
- Atp6v0c (ATPase H+ transporting V0 subunit C): disease progression, ISO PMID:30884810
- Mir222 (microRNA 222): ISO PMID:16728577
- Kdr (kinase insert domain receptor): treatment, ISO PMID:32626543
- Crebbp (CREB binding lysine acetyltransferase): ISO from ClinVar
- Msh6 (mutS homolog 6): ISO from ClinVar PMID:10537275
- Emcn (endomucin): treatment, ISO PMID:32626543
- Chek2 (checkpoint kinase 2): ISO from ClinVar PMID:10617473
- Mir221 (microRNA 221): ISO PMID:16728577
- Pot1 (protection of telomeres 1): ISO from ClinVar PMID:25741868
- Ptprb (protein tyrosine phosphatase, receptor type, B): treatment, ISO PMID:32626543
- Birc5 (baculoviral IAP repeat-containing 5): exacerbates, ISO PMID:31964418
- Cdh5 (cadherin 5): treatment, ISO PMID:32626543

Disease: thyroid gland carcinoma
A thyroid gland cancer that has material basis in epithelial cells.
Identifier: DOID:3963
Synonyms: thyroid carcinoma; thyroid carcinomas; thyroid head and neck cancer
Parent terms: is a thyroid cancer; is a carcinoma
Child terms with annotated genes: anaplastic thyroid carcinoma (3); thyroid gland adenocarcinoma (8291); medullary thyroid carcinoma (5)
